# flippase activity

Organism: Rattus norvegicus
Source: Gene Ontology annotations
Aspect: molecular function
Evidence codes: ISO sequence orthology

Catalysis of the movement of lipids from the exoplasmic to the cytosolic leaflet of a membrane, using energy from the hydrolysis of ATP.

Genes annotated directly (1):
- Abca4 (ATP binding cassette subfamily A member 4): enables, ISO

Further genes annotated to more specific terms (15):
- Abca3 (ATP binding cassette subfamily A member 3)
- Abcb1a (ATP binding cassette subfamily B member 1A)
- Atp10a (ATPase phospholipid transporting 10A (putative))
- Atp10b (ATPase phospholipid transporting 10B)
- Atp10d (ATPase phospholipid transporting 10D (putative))
- Atp11a (ATPase phospholipid transporting 11A)
- Atp11c (ATPase phospholipid transporting 11C)
- Atp8a1 (ATPase phospholipid transporting 8A1)
- Atp8a2 (ATPase phospholipid transporting 8A2)
- Atp8b1 (ATPase phospholipid transporting 8B1)
- Atp8b2 (ATPase phospholipid transporting 8B2)
- Atp8b5 (ATPase, class I, type 8B, member 5)
- Cdc50a (cell division cycle 50 P4-ATPase accessory subunit A)
- Cdc50b (cell division cycle 50 P4-ATPase accessory subunit B)
- Mfsd2a (MFSD2 lysolipid transporter A, lysophospholipid)

Identifier: GO:0140327
Synonyms: flippase activity (exoplasmic to cytosolic leaflet)
Parent terms: is a ATPase-coupled intramembrane lipid carrier activity
Child terms with annotated genes: aminophospholipid flippase activity (7); glycerophospholipid flippase activity (12); N-retinylidene-phosphatidylethanolamine flippase activity (1); glycosylceramide flippase activity (3)
